Organism: Mus musculus
Source: miRecords validated targets

Validated targets (1):
- Rhoa (ras homolog family member A): PMID 19644046

microRNA: mmu-miR-133a*
